male gamete generation
Homo sapiens, Harmonizome dataset GO Biological Process Annotations 2015

Generation of the male gamete; specialised haploid cells produced by meiosis and along with a female gamete takes part in sexual reproduction. (Gene Ontology, GO_0048232)

Link: http://amigo.geneontology.org/amigo/term/GO:0048232
Set type: biological process

Genes (339):
PAX5, AKAP14, DAZ3, LGR4, TDRD9, GGNBP2, CCNB1, RACGAP1, PIWIL2, CREM, NLRP14, RGS2, MCM8, DNAJA1, SOD1, PGAM2, TSSK4, ROPN1B, KATNAL1, SPATA20, SYCE3, INPP5B, ADGRG2, YBX2, SPO11,
NOTCH1, HERPUD2, TESK2, E2F1, NANOS2, LIMK2, DMC1, TEX19, SPATA31D4, YBX3, ERCC1, TDRKH, PGM3, MERTK, H2AX, XRN2, VCX, PAIP2, MOV10L1, HSF2BP, MEIG1, WIPF3, BRD2, DAZAP1, UBE2B,
RAD51C, DUSP13B, DAZ4, B4GALNT1, SUN5, MYCBP, SPATA16, NPAP1, CYP26B1, SBF1, SSTR1, SPATA31C2, MAK, PCDHGA9, TP63, ACOX1, KDM2B, NR6A1, AZIN2, TDRD12, PRKAG1, ALKBH5, SIRT1, RARA, PAFAH1B3,
NDC1, PMCH, NME5, SPATA31E1, TRIM27, PIWIL4, H1-1, TYRO3, ELL3, CIMAP1A, WFDC2, HERC2, FSTL3, SOHLH1, HOXA10, BAG6, ZGLP1, DRC7, AKAP9, OR7C1, SPATA24, PRKACG, TSPY8, ARID4B, SLC9C1,
SLC22A16, CLDN11, FANCF, HORMAD1, MSH4, REC8, MEI4, ZFP41, NDRG3, SLCO4C1, TUBD1, IMMP2L, GGT1, YY1, WDR33, MAS1, TESMIN, CALR, PHC2, HOXA11, SPATA25, BCL2L11, CCNA1, MICAL2, CNR1,
OAZ3, SETX, PAFAH1B2, PROK2, MORC1, GAL3ST1, ASF1B, TAF7L, SPATA31A3, CLOCK, TXNDC8, CNBD2, RPL10L, PLEKHA1, CELF3, MEA1, SPA17, TCFL5, CEP131, CIT, NME8, TSNAXIP1, PCYT1B, GLI1, SPMIP6,
TSPY4, CETN2, AFG2A, SPAG9, SPAG4, HSF1, BCAP31, CYLC2, ATRX, PTTG1, SFMBT1, DNMT3A, TBP, SIAH1, ACVR2A, SPATA32, RUVBL1, SERPINA5, SOX8, FAM50A, BCL2L1, PRM2, DEDD, DAZ2, ODF4,
TSGA10, IGF2R, ADIG, ADAM28, SPATA31D1, BCL6, CDK16, ADAM18, ASPM, NR2C2, BMAL1, SPATA31A6, MAEL, PCDHGA4, BIK, SPATA9, PXT1, ATP1A4, SSTR3, CATSPERG, HTT, CATSPERD, ACSBG2, TDRD1, UTP14C,
ODF1, LHCGR, INSL3, SPATA31D3, SPAG16, RBMY1B, MYCBPAP, CATSPER2, NR0B1, ASZ1, SYCP1, SPATA31A7, KHDRBS3, CHTF18, CADM1, IFT81, SPATA31C1, HERC4, ACE, APOB, SCMH1, SOX17, FOXJ1, KRT9, SPATA2,
CCNI, GAMT, TRIP13, BOLL, ADAMTS2, BCL2L2, NANOS3, CIP2A, TDRD7, PRM1, TAF4B, ARID4A, PIWIL3, CCT6B, TCP11, TXNDC2, PRSS21, CATSPERZ, TDRD6, DNAH9, ROS1, DEFB118, HSF2, ATAT1, FSHR,
RAD21L1, ADCYAP1R1, SOX9, GATA4, SPATA6, AXL, GGN, TDRP, BIRC3, TNP2, KIT, SPATA19, CDYL, TBATA, PIAS1, DAZ1, GMCL1, CALR3, PRSS42P, BCL2L10, WDR48, M1AP, H1-6, ZNF296, SPATA31A5,
CATSPER1, CTSH, SLC2A14, MLH1, CTSV, ING2, ADCY10, PRDM9, FKBP6, SOX30, BRCA2, MST1, RNF114, AK7, SSTR2, CREB3L4, DNMT3L, RAD18, CCIN, UBR2, VIPAS39, RAD23B, TSSK3, USP42, FOXA3,
DPCD, CDC25C, STYX, TEX15, RBP4, DIAPH3, HOXA9, PATZ1, TXNRD3, DAZL, KASH5, DDX4, USP9Y, ZNF35, TESK1, RNF151, CRTAP, CATSPERB, DMRT1, STRA8, ZSCAN2, SPEF2, TSPY2, BRDT, ZNF541,
CABS1, OVOL1, RPL39L, PRDX4, DZIP1, SGPL1, CYLC1, SPMAP2, SPAG11B, ADAM29, JAG2, EIF5A2, SKIL, TSNAX
